GO term: phosphoserine residue binding
Species: Bos taurus
Database: Gene Ontology annotations
Description: Binding to a phosphorylated serine residue within a protein.
Identifier: GO:0050815
Parent terms: is a protein phosphorylated amino acid binding
Child terms with annotated genes: RNA polymerase II C-terminal domain phosphoserine binding (3)
Aspect: molecular function
Evidence codes: IBA biological aspect of ancestor; IDA direct assay; IEA electronic annotation; ISS sequence or structural similarity

Genes annotated directly (5):
- NEDD4 (NEDD4 E3 ubiquitin protein ligase): enables, IEA
- SFN (stratifin): enables, ISS; IEA
- YWHAB (tyrosine 3-monooxygenase/tryptophan 5-monooxygenase activation protein beta): enables, IEA
- YWHAE (tyrosine 3-monooxygenase/tryptophan 5-monooxygenase activation protein epsilon): enables, IDA PMID:7931346; IBA
- YWHAZ (tyrosine 3-monooxygenase/tryptophan 5-monooxygenase activation protein zeta): enables, ISS; IEA

Further genes annotated to more specific terms (3):
PCIF1, SCAF8, SCAF4
